Structure: metathoracic femur
Species: Drosophila melanogaster
Database: Alliance of Genome Resources curated wild-type expression
Description: Segment of the metathoracic leg. Proximally, it articulates with the trochanter and distally with the tibia. In the posterior compartment, it has a region without any bristles or hairs (zone of no bristles, ZNB).
Identifier: FBbt:00004711
Synonyms: T3 femur
Parent terms: is a femur; part of metathoracic leg
Child terms with annotated genes: metathoracic femoral chordotonal organ (5)

Genes expressed here (1):
- grn (grain): (wandering third instar larval stage, RNA in situ) PMID:11044401

Further genes annotated to more specific terms (5):
Gr28b, ato, sens, cato, smid
